# nuclear periphery

Organism: Candida dubliniensis CD36
Source: Gene Ontology annotations
Aspect: cellular component
Evidence codes: IEA electronic annotation

The portion of the nuclear lumen proximal to the inner nuclear membrane.

Genes annotated directly: located in, IEA (30):
- CD36_02090 (karyopherin beta)
- CD36_05310 (uncharacterized protein)
- CD36_07160 (importin-alpha export receptor)
- CD36_07640 (uncharacterized protein)
- CD36_09260 (uncharacterized protein)
- CD36_16295 (dynein light chain)
- CD36_19720 (uncharacterized protein)
- CD36_23110 (proteasome regulatory particle lid subunit)
- CD36_25270 (uncharacterized protein)
- CD36_44840 (nucleocytoplasmic transporter)
- CD36_50180 (karyopherin alpha)
- CD36_53050 (proteasome regulatory particle lid subunit)
- CD36_53300 (nucleoporin)
- CLB2 (B-type cyclin)
- CLB4 (B-type cyclin)
- CRM1 (exportin)
- GLE1 (nucleoporin)
- GLE2 (RNA export factor)
- KAP120 (Kap120p)
- MAD2 (spindle checkpoint protein)
- MLP1 (Mlp1p)
- NUP49 (FG-nucleoporin)
- NUP84 (Nup84p)
- PDR6 (Pdr6p)
- PR26 (proteasome regulatory particle base subunit)
- PRE6 (proteasome core particle subunit alpha 4)
- RNA1 (GTPase-activating protein)
- RPN1 (proteasome regulatory particle base subunit)
- SEH1 (Seh1p)
- TIF34 (translation initiation factor eIF3 subunit i)

Identifier: GO:0034399
Parent terms: is a cellular anatomical structure; part of nuclear lumen
